Organism: Homo sapiens
Source: Orphanet rare diseases and associated genes

Associated genes (2):
- KRT1 (keratin 1): disease-causing germline mutation(s), PMID:1380725 PMID:7512983
- KRT10 (keratin 10): disease-causing germline mutation(s), PMID:1380725 PMID:7512983

Disease: Autosomal dominant epidermolytic ichthyosis
A rare keratinopathic ichthyosis (KPI) characterized by a blistering phenotype at birth which progressively becomes hyperkeratotic.
Identifier: ORPHA:312
Parent terms: is a Keratinopathic ichthyosis
